# GINKGETIN

Organism: Homo sapiens
Source: Probes & Drugs

Targets (4):
- APP (amyloid beta precursor protein): biochemical pActivity 4.88
- BACE1 (beta-secretase 1): biochemical pActivity 5.38
- PTP4A3 (protein tyrosine phosphatase 4A3): cellular pActivity 4.59
- REP: biochemical pActivity 4.49
